# membrane hyperpolarization

Organism: Sus scrofa
Source: Gene Ontology annotations
Aspect: biological process
Evidence codes: IBA biological aspect of ancestor; IEA electronic annotation; ISS sequence or structural similarity

The process in which membrane potential increases with respect to its steady-state potential, usually from negative potential to a more negative potential. For example, during the repolarization phase of an action potential the membrane potential often becomes more negative or hyperpolarized before returning to the steady-state resting potential.

Genes annotated directly (3):
- KCTD7 (potassium channel tetramerization domain containing 7): involved in, IBA
- CFTR (CF transmembrane conductance regulator): involved in, IEA; ISS
- SLC26A3 (solute carrier family 26 member 3): involved in, IEA

Identifier: GO:0060081
Parent terms: is a regulation of membrane potential
